Regulator: Ubp1 (upstream binding protein 1)
Species: Mus musculus
Database: RegNetwork

Targets (8):
Esrrb, Ewsr1, Gmeb1, Gmeb2, Nfe2, Pou5f1, Tfcp2l1, Zbtb3
